microRNA set: positive regulation of sodium ion transport (GO:0010765)
Species: Mus musculus
Database: miEAA, GO Annotations indirect mature

microRNAs (62):
- mmu-miR-466o-3p
- mmu-miR-181c-5p
- mmu-miR-214-3p
- mmu-miR-182-5p
- mmu-miR-155-5p
- mmu-miR-9-5p
- mmu-miR-124-3p
- mmu-miR-29b-1-5p
- mmu-miR-324-3p
- mmu-miR-1264-3p
- mmu-miR-758-3p
- mmu-miR-342-5p
- mmu-miR-335-3p
- mmu-miR-377-3p
- mmu-miR-199a-3p
- mmu-miR-15a-5p
- mmu-miR-466i-3p
- mmu-miR-541-5p
- mmu-miR-106a-5p
- mmu-miR-181b-5p
- mmu-miR-381-3p
- mmu-miR-7b-5p
- mmu-miR-362-3p
- mmu-miR-466f-3p
- mmu-miR-20b-5p
- mmu-miR-24-3p
- mmu-miR-451a
- mmu-miR-125b-1-3p
- mmu-miR-1897-5p
- mmu-miR-466d-5p
- mmu-miR-362-5p
- mmu-miR-5101
- mmu-miR-297a-5p
- mmu-miR-101a-3p
- mmu-miR-539-3p
- mmu-miR-466k
- mmu-miR-466m-3p
- mmu-let-7b-5p
- mmu-miR-709
- mmu-miR-340-5p
- mmu-miR-29c-3p
- mmu-miR-181a-5p
- mmu-miR-466l-5p
- mmu-miR-34b-5p
- mmu-miR-149-5p
- mmu-miR-29b-3p
- mmu-miR-329-3p
- mmu-miR-106b-5p
- mmu-miR-20a-5p
- mmu-miR-5126
- mmu-miR-181d-5p
- mmu-miR-669f-3p
- mmu-miR-301b-3p
- mmu-miR-30e-5p
- mmu-miR-466i-5p
- mmu-miR-150-5p
- mmu-miR-17-5p
- mmu-miR-93-5p
- mmu-miR-223-3p
- mmu-miR-342-3p
- mmu-miR-3969
- mmu-miR-425-5p
